Gene set: Cholecystitis
Species: Homo sapiens
Database: Harmonizome dataset CTD Gene-Disease Associations
Description: A cholangitis that is an inflammation of the gallbladder. (Human Disease Ontology, DOID_1949)
Link: http://ctdbase.org/detail.go?type=disease&acc=MESH:D002764
Set type: disease
Association: gene-disease associations by manual literature curation
Measurement: association by literature curation

Genes (76):
- MAPK1 (mitogen-activated protein kinase 1)
- TGFB1 (transforming growth factor beta 1)
- THBS1 (thrombospondin 1)
- BCL2L1 (BCL2 like 1)
- MAPK3 (mitogen-activated protein kinase 3)
- TP53 (tumor protein p53)
- CAT (catalase)
- MXI1 (MAX interactor 1, dimerization protein)
- PTGS2 (prostaglandin-endoperoxide synthase 2)
- CDKN1A (cyclin dependent kinase inhibitor 1A)
- TXNRD1 (thioredoxin reductase 1)
- ARL6IP5 (ARF like GTPase 6 interacting protein 5)
- CDK2 (cyclin dependent kinase 2)
- APEX1 (apurinic/apyrimidinic endodeoxyribonuclease 1)
- RELA (RELA proto-oncogene, NF-kB subunit)
- NINJ1 (ninjurin 1)
- IL1RN (interleukin 1 receptor antagonist)
- ABCB1 (ATP binding cassette subfamily B member 1)
- CXCR4 (C-X-C motif chemokine receptor 4)
- CDKN1B (cyclin dependent kinase inhibitor 1B)
- CASP8 (caspase 8)
- BAX (BCL2 associated X, apoptosis regulator)
- SERPINE1 (serpin family E member 1)
- EGR1 (early growth response 1)
- FAS (Fas cell surface death receptor)
- VEGFA (vascular endothelial growth factor A)
- SOD2 (superoxide dismutase 2)
- EDN1 (endothelin 1)
- SAT1 (spermidine/spermine N1-acetyltransferase 1)
- IL18 (interleukin 18)
- UNG (uracil DNA glycosylase)
- IL1B (interleukin 1 beta)
- XIAP (X-linked inhibitor of apoptosis)
- CASP9 (caspase 9)
- CASP3 (caspase 3)
- HSPB1 (heat shock protein family B (small) member 1)
- FOS (Fos proto-oncogene, AP-1 transcription factor subunit)
- MAP3K12 (mitogen-activated protein kinase kinase kinase 12)
- CXCL8 (C-X-C motif chemokine ligand 8)
- TNF (tumor necrosis factor)
- GSTP1 (glutathione S-transferase pi 1)
- PLA2G4A (phospholipase A2 group IVA)
- ABCC1 (ATP binding cassette subfamily C member 1 (ABCC1 blood group))
- HMOX1 (heme oxygenase 1)
- DUSP6 (dual specificity phosphatase 6)
- MAP2K2 (mitogen-activated protein kinase kinase 2)
- ASNS (asparagine synthetase (glutamine-hydrolyzing))
- MMP9 (matrix metallopeptidase 9)
- ALB (albumin)
- CCND3 (cyclin D3)
- NOS2 (nitric oxide synthase 2)
- NQO1 (NAD(P)H quinone dehydrogenase 1)
- GADD45A (growth arrest and DNA damage inducible alpha)
- RRM2B (ribonucleotide reductase regulatory TP53 inducible subunit M2B)
- TMSB4X (thymosin beta 4 X-linked)
- TRIB3 (tribbles pseudokinase 3)
- CTSB (cathepsin B)
- RB1 (RB transcriptional corepressor 1)
- GSTM1 (glutathione S-transferase mu 1)
- MMP3 (matrix metallopeptidase 3)
- BCL2 (BCL2 apoptosis regulator)
- STAT3 (signal transducer and activator of transcription 3)
- PARP1 (poly(ADP-ribose) polymerase 1)
- TNNI3 (troponin I3, cardiac type)
- LYN (LYN proto-oncogene, Src family tyrosine kinase)
- NR4A1 (nuclear receptor subfamily 4 group A member 1)
- DDIT3 (DNA damage inducible transcript 3)
- CANX (calnexin)
- GSTT1 (glutathione S-transferase theta 1)
- AKT1 (AKT serine/threonine kinase 1)
- GATA6 (GATA binding protein 6)
- MAP2K1 (mitogen-activated protein kinase kinase 1)
- TYMP (thymidine phosphorylase)
- SELL (selectin L)
- HSPA8 (heat shock protein family A (Hsp70) member 8)
- EGFR (epidermal growth factor receptor)
